FSCN1
Homo sapiens, miEAA, miRTarBase mature

microRNAs (98):
- hsa-miR-6848-5p
- hsa-miR-3180
- hsa-miR-4649-3p
- hsa-miR-4296
- hsa-miR-326
- hsa-miR-17-3p
- hsa-miR-3619-5p
- hsa-miR-5787
- hsa-miR-4284
- hsa-miR-185-3p
- hsa-miR-4763-3p
- hsa-miR-6721-5p
- hsa-miR-4749-5p
- hsa-miR-143-3p
- hsa-miR-7113-5p
- hsa-miR-4492
- hsa-miR-133a-5p
- hsa-miR-3180-3p
- hsa-miR-1207-5p
- hsa-miR-6846-5p
- hsa-miR-3663-3p
- hsa-miR-5088-5p
- hsa-miR-6792-5p
- hsa-miR-4505
- hsa-miR-501-3p
- hsa-miR-3919
- hsa-miR-299-3p
- hsa-miR-4707-5p
- hsa-miR-502-3p
- hsa-miR-4656
- hsa-miR-200b-3p
- hsa-miR-6801-5p
- hsa-miR-6764-5p
- hsa-miR-4446-3p
- hsa-miR-4770
- hsa-miR-6746-3p
- hsa-miR-133b
- hsa-miR-184
- hsa-miR-7150
- hsa-miR-6787-5p
- hsa-miR-4673
- hsa-miR-6862-3p
- hsa-miR-24-3p
- hsa-miR-761
- hsa-miR-4430
- hsa-miR-520a-5p
- hsa-miR-4681
- hsa-miR-29c-3p
- hsa-miR-4533
- hsa-miR-539-5p
- hsa-miR-1247-3p
- hsa-miR-4731-5p
- hsa-miR-4489
- hsa-miR-6816-5p
- hsa-miR-6722-3p
- hsa-miR-30a-5p
- hsa-miR-2115-5p
- hsa-miR-4736
- hsa-miR-214-3p
- hsa-miR-4498
- hsa-miR-4722-5p
- hsa-miR-429
- hsa-miR-4705
- hsa-miR-145-5p
- hsa-miR-6813-5p
- hsa-miR-29a-3p
- hsa-miR-3180-5p
- hsa-miR-4685-5p
- hsa-miR-4747-5p
- hsa-miR-4265
- hsa-miR-525-5p
- hsa-miR-5008-5p
- hsa-miR-1909-3p
- hsa-miR-6784-3p
- hsa-miR-3652
- hsa-miR-6837-5p
- hsa-miR-4283
- hsa-miR-221-3p
- hsa-miR-663a
- hsa-miR-3196
- hsa-miR-1908-5p
- hsa-miR-7162-3p
- hsa-miR-6085
- hsa-miR-6088
- hsa-miR-762
- hsa-miR-5196-5p
- hsa-miR-4706
- hsa-miR-6805-5p
- hsa-miR-1915-3p
- hsa-miR-583
- hsa-miR-4804-5p
- hsa-miR-5001-5p
- hsa-miR-133a-3p
- hsa-miR-6501-3p
- hsa-miR-6802-3p
- hsa-miR-4322
- hsa-miR-760
- hsa-miR-29b-3p
